# 23034410

Organism: Homo sapiens
Source: miEAA, miRBase Pubmed precursor

microRNAs (87):
hsa-let-7c hsa-mir-1180 hsa-mir-1250 hsa-mir-1251 hsa-mir-1252 hsa-mir-1266 hsa-mir-128-1 hsa-mir-128-2 hsa-mir-1287 hsa-mir-1288 hsa-mir-1296 hsa-mir-1298 hsa-mir-1301 hsa-mir-133a-1 hsa-mir-133a-2 hsa-mir-134 hsa-mir-1343 hsa-mir-1468 hsa-mir-152 hsa-mir-153-2 hsa-mir-181d hsa-mir-190a hsa-mir-208a hsa-mir-208b hsa-mir-210
hsa-mir-215 hsa-mir-216b hsa-mir-2276 hsa-mir-3151 hsa-mir-3192 hsa-mir-328 hsa-mir-329-1 hsa-mir-329-2 hsa-mir-370 hsa-mir-372 hsa-mir-383 hsa-mir-3912 hsa-mir-3928 hsa-mir-410 hsa-mir-433 hsa-mir-486-2 hsa-mir-487a hsa-mir-487b hsa-mir-489 hsa-mir-494 hsa-mir-500b hsa-mir-504 hsa-mir-510 hsa-mir-511 hsa-mir-513b
hsa-mir-519d hsa-mir-520f hsa-mir-520g hsa-mir-548e hsa-mir-548f-1 hsa-mir-552 hsa-mir-5699 hsa-mir-579 hsa-mir-580 hsa-mir-585 hsa-mir-597 hsa-mir-598 hsa-mir-651 hsa-mir-653 hsa-mir-655 hsa-mir-656 hsa-mir-668 hsa-mir-670 hsa-mir-6720 hsa-mir-7151 hsa-mir-7152 hsa-mir-7153 hsa-mir-7154 hsa-mir-7155 hsa-mir-7156
hsa-mir-7157 hsa-mir-7158 hsa-mir-7159 hsa-mir-7160 hsa-mir-7161 hsa-mir-7162 hsa-mir-874 hsa-mir-887 hsa-mir-889 hsa-mir-891a hsa-mir-942 hsa-mir-95
